Multiple endocrine neoplasia type 1
Homo sapiens, Orphanet rare diseases and associated genes

A rare inherited cancer syndrome, characterized by the development of multiple neuroendocrine tumors of the parathyroids, gastro-entero-pancreatic tract, and anterior pituitary gland, and less commonly the adrenal cortical gland, thymus and bronchi, with other non-endocrine tumors in some patients.

Identifier: ORPHA:652
Parent terms: is a Inherited digestive cancer-predisposing syndrome; is a Multiple endocrine neoplasia; is a Familial primary hyperparathyroidism; is a Rare disease with adrenal Cushing syndrome as a major feature; is a Adrenal/paraganglial tumor; is a Pediatric adrenal/paraganglial cancer

Associated genes (3):
- CDKN1B (cyclin dependent kinase inhibitor 1B): candidate gene tested, (not yet assessed) PMID:22026581 PMID:25824098
- CDKN2B (cyclin dependent kinase inhibitor 2B): candidate gene tested, (not yet assessed) PMID:19141585
- MEN1 (menin 1): disease-causing germline mutation(s), PMID:20301710
